GO0031982 vesicle
Mus musculus, miEAA, miRWalk GO mature

microRNAs (19):
- mmu-miR-34b-5p
- mmu-miR-149-5p
- mmu-miR-541-5p
- mmu-miR-425-5p
- mmu-miR-340-5p
- mmu-miR-24-3p
- mmu-miR-9-5p
- mmu-miR-30e-5p
- mmu-miR-181a-5p
- mmu-let-7b-5p
- mmu-miR-7b-5p
- mmu-miR-26a-5p
- mmu-miR-301b-3p
- mmu-miR-19b-3p
- mmu-miR-324-3p
- mmu-miR-15a-5p
- mmu-miR-136-5p
- mmu-miR-362-5p
- mmu-miR-122-5p
